Organism: Homo sapiens
Source: Gene Ontology annotations
Aspect: biological process
Evidence codes: IEA electronic annotation

Genes annotated directly (1):
- RGS9 (regulator of G protein signaling 9): involved in, IEA

Further genes annotated to more specific terms (5):
- MIR1-1 (microRNA 1-1)
- CALM3 (calmodulin 3)
- CALM2 (calmodulin 2)
- YWHAE (tyrosine 3-monooxygenase/tryptophan 5-monooxygenase activation protein epsilon)
- CALM1 (calmodulin 1)

GO term: regulation of calcium ion export across plasma membrane
Any process that modulates the frequency, rate or extent of calcium ion export across the plasma membrane.
Identifier: GO:1905912
Synonyms: regulation of calcium ion efflux from cell; regulation of calcium ion export from cell
Parent terms: is a regulation of calcium ion transmembrane transport
Regulates: regulates calcium ion export across plasma membrane
Child terms with annotated genes: negative regulation of calcium ion export across plasma membrane (5)
